developmental and epileptic encephalopathy 21
Danio rerio, Alliance of Genome Resources disease annotations

A developmental and epileptic encephalopathy characterized by onset in the first months of life by intractable seizures and severely impaired psychomotor development that has material basis in homozygous or compound heterozygous mutation in the NECAP1 gene on chromosome 12p13.

Identifier: DOID:0080443
Synonyms: DEE21; early infantile epileptic encephalopathy 21; EIEE21; NECAP1-RELATED DISORDER
Parent terms: is a early infantile epileptic encephalopathy; is a autosomal recessive disease; is a developmental and epileptic encephalopathy
Evidence codes: IEA electronic annotation

Associated genes (1):
- necap1 (NECAP endocytosis associated 1): implicated via orthology, IEA based on NECAP1 (Hsa)
